Disease: Ichthyosis Hystrix, Curth Macklin Type
Species: Rattus norvegicus
Database: Rat Genome Database disease ontology annotations
Description: Four genetic disorders of keratinization are known to have a structural defect of tonofibrils. In the Curth-Macklin form of ichthyosis hystrix (IHCM), concentric unbroken shells of abnormal tonofilaments form around the nucleus. IHCM is caused by heterozygous mutation in the KRT1 gene (139350) on chromosome 12q13. (OMIM)
Identifier: DOID:9002744
Synonyms: ICHTHYOSIS HYSTRIX OF CURTH-MACKLIN; IHCM
Parent terms: is a seborrheic dermatitis; is a Ichthyosis Hystrix
Evidence codes: ISO sequence orthology

Genes annotated directly (1):
- Krt1 (keratin 1): ISO from CTD; ISO from OMIM; ISO from ClinVar PMID:25741868
